Panel: Hyperthyroidism
Species: Homo sapiens
Database: PanelApp Australia gene panels (green: diagnostic grade; amber: borderline; red: low evidence)
Description: This panel contains genes associated with hyperthyroidism. It has been compared against the Genomics England PanelApp 'hyperthyroidism' panel V3.4, with all discrepancies reviewed and resolved (August 2025).
Parent terms: is a Endocrine disorders

Genes on the panel (8):
- THRB (thyroid hormone receptor beta): green, (both monoallelic and biallelic (but biallelic mutations cause a more severe disease form); Thyroid hormone resistance, MIM#	188570; Thyroid hormone resistance, autosomal recessive, MIM#	274300) PMID:24847459 PMID:25135573
- TTR (transthyretin): green, (monoallelic; DTTRH; [Dystransthyretinemic hyperthyroxinemia], 145680) PMID:31590893 PMID:26522458
- SLC16A2 (solute carrier family 16 member 2): green, (x-linked; Allan-Herndon-Dudley syndrome, MIM#	300523) PMID:24847459 PMID:25517855
- ALB (albumin): green, (monoallelic; Familial dysalbuminaemic hyperthyroxinaemia; [Dysalbuminemic hyperthyroxinemia], 615999) PMID:29163366 PMID:24646103
- TSHR (thyroid stimulating hormone receptor): green, (monoallelic; Hyperthyroidism, nonautoimmune, MIM# 609152) PMID:7920658 PMID:7800007
- SECISBP2 (SECIS binding protein 2): green, (biallelic; Thyroid hormone metabolism, abnormal, MIM#	609698) PMID:22986150 PMID:24629861
- TRU-TCA1-1 (tRNA-SeC (anticodon TCA) 1-1): amber, (biallelic; Inherited thyroid metabolism disease, MONDO:0045046, TRU-TCA1-1 related) PMID:26854926 PMID:34956927
- THRA (thyroid hormone receptor alpha): green, (monoallelic; Hypothyroidism, congenital, nongoitrous, 6	614450) PMID:24847459 PMID:27144938
